Chaotic atrial tachycardia
Homo sapiens, Enrichr library Rare Diseases AutoRIF ARCHS4 Predictions

Set type: genes associated with a disease
Resource: https://amp.pharm.mssm.edu/geneshot/

Genes (200):
MUC22, CKMT2, UNC45B, ADH1A, ARG1, RYR2, MYOCD, DPYS, CGNL1, CNOT1, FIMP1, ARHGAP35, APOC4, KRT78, AHCTF1, AFM, MUC21, TRIP12, ABLIM1, CRNN, BPNT2, UBQLN1, ASCC3, MTOR, HSPB3,
CHD4, PAH, UNCX, FETUB, C8G, CYP2C9, GOT1, SLC25A4, NSD1, IPO7, UGT2B4, SERPINC1, MTND4P20, SLC41A1, APOA5, ORM1, FHOD3, MYOZ2, RP11-415I12.2, PTPN11, PTPN21, HUWE1, ALPK3, CSDC2, HAO1,
MYBPC3, C8B, SLC10A1, CFHR1, RP4-608O15.3, FHL2, PKP2, NUP205, SPTAN1, MYOM1, UGT1A4, C4BPA, MACF1, CPB2, AGXT, RALGAPB, PLG, ESR1, TNNT2, POPDC2, STRN, SPTBN1, AOX1, DYNC1H1, NMRK2,
TASOR2, ITIH4, MAT1A, PDE1C, UBR4, HPR, MYH7, DES, SORBS1, HSD17B6, EXOC6B, CDC42BPB, FGL1, MYZAP, KNG1, C6, FABP3, ZMYM4, ACTN2, GTF3C1, KLK13, PDE4DIP, BIRC6, SLC4A3, F13B,
CLIC4, RP5-966M1.6, TRRAP, TJP1, ADPRHL1, LDB3, PALM2AKAP2, MASP2, HPX, LAMA2, VPS13D, PHF20L1, NPY6RP, BAAT, PON1, SYNPO2L, SORBS2, ASPG, ZFYVE9, HSPB7, RAB15, ANKRD1, PPP1R12B, MYOM2, FMO3,
CFHR2, SLC22A7, TEAD1, MFN2, HP, MYL3, ATP2A2, FAM168B, SPHKAP, CASQ2, CYP8B1, C8A, MDN1, F9, HAO2, DST, MAP4, CFHR4, ANGPTL3, GYS2, SPINK5, ITIH1, NUAK1, MXRA7, TNNI3,
GARS1, VTN, CYP2J2, TNNI3K, PLGLB2, NEBL, TSPAN9, CFH, FGA, TMEM158, WNK1, SLC2A2, SLC22A1, C9, C3P1, HRC, CTNNA3, CSRP3, PSME4, CHAC1, CFHR3, PPFIBP1, HHATL, PLN, CYP2C8,
SMYD1, CYP2D6, CFHR5, TECRL, MLIP, SLC38A1, MYL4, ADCY5, SPRR3, XIRP1, CACNA1C, POPDC1, AFF4, ASNS, MUC7, SAA4, CYP2E1, MBL2, SLCO1B1, ORM2, TOM1L2, ANKRD17, FNDC5, USP24, NDRG4
